Organism: Homo sapiens
Source: Human Protein Atlas

Genes (485):
- IGHG2: (group enriched, 344.6 nTPM)
- IGKV3D-11: (group enriched, 153.1 nTPM)
- AUTS2: (immune cell enhanced, 8.0 nTPM)
- TCF4: (group enriched, 174.1 nTPM)
- MOB3B: (immune cell enhanced, 2.5 nTPM)
- IGKV1-33: (group enriched, 367.8 nTPM)
- TFEB: (group enriched, 34.3 nTPM)
- CDHR3: (immune cell enhanced, 2.0 nTPM)
- CRIP2: (group enriched, 52.3 nTPM)
- LTBP3 (latent transforming growth factor beta binding protein 3): (group enriched, 55.7 nTPM)
- CR2: (group enriched, 17.6 nTPM)
- NTNG1: (immune cell enriched, 1.1 nTPM)
- TFEC: (group enriched, 3.8 nTPM)
- IGKV6-21: (group enriched, 29.0 nTPM)
- IGLV3-10: (group enriched, 550.8 nTPM)
- ARHGAP24: (group enriched, 47.4 nTPM)
- IGHV4-28: (group enriched, 28.8 nTPM)
- SYBU: (group enriched, 6.5 nTPM)
- EPHA4: (group enriched, 1.3 nTPM)
- IL23A: (group enriched, 19.0 nTPM)
- IGHV1-69D: (group enriched, 185.4 nTPM)
- SYT1: (immune cell enhanced, 1.9 nTPM)
- TNFRSF13B: (group enriched, 131.4 nTPM)
- SGO1: (group enriched, 8.9 nTPM)
- CXXC5: (group enriched, 85.4 nTPM)
- IGLV9-49: (group enriched, 70.6 nTPM)
- IGHV1-58: (group enriched, 8.7 nTPM)
- WNT16: (group enriched, 15.6 nTPM)
- IGHV4-59: (group enriched, 169.4 nTPM)
- GCK: (immune cell enhanced, 2.3 nTPM)
- IGHV3-15: (group enriched, 26.1 nTPM)
- BTLA (B and T lymphocyte associated): (group enriched, 65.3 nTPM)
- RALGPS2: (group enriched, 29.0 nTPM)
- IGLC7: (group enriched, 129.9 nTPM)
- RAB30: (group enriched, 54.7 nTPM)
- IGLV5-37: (group enriched, 6.2 nTPM)
- COL4A4: (immune cell enhanced, 2.7 nTPM)
- IGLV2-33 (immunoglobulin lambda variable 2-33 (non-functional)): (group enriched, 3.0 nTPM)
- IGKJ5: (group enriched, 9209.6 nTPM)
- APOBEC3B: (immune cell enhanced, 7.2 nTPM)
- SNED1: (immune cell enhanced, 1.9 nTPM)
- ENSG00000278263: (group enriched, 24.1 nTPM)
- SNX2: (immune cell enhanced, 291.0 nTPM)
- APOD: (immune cell enriched, 5.0 nTPM)
- NUP62CL: (immune cell enhanced, 2.0 nTPM)
- KLHL14: (group enriched, 10.6 nTPM)
- HLA-DRA: (group enriched, 380.1 nTPM)
- IL6: (group enriched, 4.1 nTPM)
- IGHJ5 (immunoglobulin heavy joining 5): (immune cell enriched, 1076.2 nTPM)
- ANXA2R: (group enriched, 34.5 nTPM)
- HLA-DQB2: (immune cell enhanced, 1.3 nTPM)
- IGKV6D-41: (group enriched, 3.0 nTPM)
- DENND5B: (immune cell enhanced, 1.4 nTPM)
- FGD2: (group enriched, 24.0 nTPM)
- IGKV2D-30: (group enriched, 124.5 nTPM)
- IGKV2-30: (group enriched, 561.8 nTPM)
- IGLV1-40: (group enriched, 669.2 nTPM)
- HS3ST1: (group enriched, 15.0 nTPM)
- FAM167A (family with sequence similarity 167 member A): (immune cell enhanced, 1.2 nTPM)
- ADAM28: (immune cell enhanced, 72.0 nTPM)
- CD22: (group enriched, 97.9 nTPM)
- PRSS16: (immune cell enhanced, 2.1 nTPM)
- IGHV1-2: (group enriched, 286.5 nTPM)
- IGHV3OR16-17: (group enriched, 1.6 nTPM)
- FCGR2B: (immune cell enhanced, 203.6 nTPM)
- BIN1: (group enriched, 166.4 nTPM)
- PLEKHG7: (group enriched, 1.8 nTPM)
- IGKJ4: (group enriched, 36351.4 nTPM)
- IGHV3-53: (group enriched, 54.9 nTPM)
- P2RX5 (purinergic receptor P2X 5): (group enriched, 76.8 nTPM)
- PTPRK: (group enriched, 1.6 nTPM)
- TSPAN33: (immune cell enhanced, 1.1 nTPM)
- JCHAIN: (group enriched, 4194.2 nTPM)
- ENSG00000281179: (immune cell enhanced, 94.7 nTPM)
- IGLV2-14: (group enriched, 3671.8 nTPM)
- IGKV1D-16 (immunoglobulin kappa variable 1D-16): (group enriched, 57.9 nTPM)
- CIITA: (group enriched, 35.6 nTPM)
- EBI3: (group enriched, 18.7 nTPM)
- NIPAL4: (group enriched, 1.6 nTPM)
- PNOC: (group enriched, 232.1 nTPM)
- CYB561A3: (group enriched, 315.4 nTPM)
- FCRL2: (group enriched, 29.8 nTPM)
- FCER2: (group enriched, 201.7 nTPM)
- IGHD: (group enriched, 147.4 nTPM)
- CHAD: (group enriched, 21.6 nTPM)
- MS4A1: (group enriched, 627.9 nTPM)
- RHOQ: (group enriched, 1.8 nTPM)
- TEAD2: (group enriched, 1.7 nTPM)
- IGHV1OR15-1: (immune cell enhanced, 94.7 nTPM)
- IFT57: (immune cell enhanced, 42.0 nTPM)
- LY9: (group enriched, 56.2 nTPM)
- IGKV3-7: (group enriched, 28.0 nTPM)
- IGHV3-20: (group enriched, 28.6 nTPM)
- IGKV2D-26: (group enriched, 21.9 nTPM)
- IGLV3-27: (group enriched, 194.8 nTPM)
- EBF1: (group enriched, 12.1 nTPM)
- GSDME: (group enriched, 9.1 nTPM)
- IGLV5-48: (group enriched, 5.4 nTPM)
- IGLV1-47: (group enriched, 1525.2 nTPM)
- IGHV4-4: (group enriched, 56.8 nTPM)
- RAPGEF1 (Rap guanine nucleotide exchange factor 1): (immune cell enhanced, 4.7 nTPM)
- UBE2E2: (group enriched, 35.3 nTPM)
- CD80: (immune cell enhanced, 1.4 nTPM)
- PALM2AKAP2 (PALM2 and AKAP2 fusion): (immune cell enhanced, 10.7 nTPM)
- FCRLA: (group enriched, 369.4 nTPM)
- IGKJ3: (group enriched, 8634.6 nTPM)
- IGLV3-21 (immunoglobulin lambda variable 3-21): (group enriched, 433.3 nTPM)
- IGHV3-11: (group enriched, 43.2 nTPM)
- TNS3: (group enriched, 2.3 nTPM)
- ANK1: (immune cell enhanced, 9.5 nTPM)
- MZB1: (group enriched, 160.8 nTPM)
- IGKV1D-13: (group enriched, 482.6 nTPM)
- IGLJ1: (group enriched, 20.1 nTPM)
- IGLV2-18: (group enriched, 322.8 nTPM)
- BTN1A1: (immune cell enhanced, 2.2 nTPM)
- RUBCNL: (group enriched, 161.8 nTPM)
- IGKV2D-24: (group enriched, 6.8 nTPM)
- SWAP70: (immune cell enhanced, 80.5 nTPM)
- GPR15: (group enriched, 3.6 nTPM)
- CPNE5: (group enriched, 51.7 nTPM)
- UGT8: (group enriched, 6.9 nTPM)
- HLA-DPA1: (group enriched, 818.4 nTPM)
- SGCE: (group enriched, 4.5 nTPM)
- TPD52: (immune cell enhanced, 49.9 nTPM)
- SPIB (Spi-B transcription factor): (group enriched, 309.0 nTPM)
- MEF2C: (group enriched, 142.1 nTPM)
- IGKV3OR2-268: (group enriched, 221.3 nTPM)
- CELSR1: (group enriched, 2.2 nTPM)
- CD200: (group enriched, 30.8 nTPM)
- IGHV4-61: (group enriched, 39.1 nTPM)
- EHD3: (group enriched, 20.9 nTPM)
- TEX9: (group enriched, 10.0 nTPM)
- IGKV1D-42: (group enriched, 5.6 nTPM)
- ZDHHC19: (group enriched, 2.5 nTPM)
- CDCA7L: (immune cell enhanced, 101.4 nTPM)
- DKKL1: (immune cell enriched, 1.7 nTPM)
- IGHV3-64: (immune cell enriched, 11.1 nTPM)
- IGHG3: (group enriched, 211.7 nTPM)
- COBLL1: (group enriched, 15.0 nTPM)
- TAL2: (group enriched, 6.9 nTPM)
- NIBAN3: (group enriched, 32.0 nTPM)
- GTF2IRD2B: (immune cell enhanced, 15.1 nTPM)
- ACE: (immune cell enhanced, 1.0 nTPM)
- STX7: (group enriched, 86.2 nTPM)
- POF1B: (group enriched, 2.9 nTPM)
- SPACA3: (immune cell enriched, 1.2 nTPM)
- GRK3: (group enriched, 2.4 nTPM)
- IGKV1-8: (group enriched, 131.7 nTPM)
- IGHV7-4-1: (group enriched, 8.3 nTPM)
- RALGPS1: (immune cell enhanced, 2.3 nTPM)
- IGHV5-10-1: (group enriched, 75.0 nTPM)
- HLA-DOB: (group enriched, 214.6 nTPM)
- TAS1R3: (immune cell enriched, 1.6 nTPM)
- IGKV1-27: (group enriched, 153.5 nTPM)
- GPT2: (immune cell enhanced, 1.3 nTPM)
- LOC728743: (group enriched, 5.2 nTPM)
- IGKV3D-15: (group enriched, 181.9 nTPM)
- TNFRSF17: (group enriched, 125.4 nTPM)
- FADS3 (fatty acid desaturase 3): (immune cell enhanced, 7.7 nTPM)
- PDLIM1: (group enriched, 224.6 nTPM)
- CD19 (CD19 molecule): (group enriched, 138.6 nTPM)
- PAX5: (group enriched, 39.3 nTPM)
- CLEC2D: (group enriched, 95.7 nTPM)
- H3C7 (H3 clustered histone 7): (immune cell enriched, 1.8 nTPM)
- JAM3: (immune cell enhanced, 5.3 nTPM)
- IGHV3-23: (group enriched, 550.6 nTPM)
- IFNLR1: (group enriched, 4.9 nTPM)
- IGHV3-13: (group enriched, 18.9 nTPM)
- MYL2: (group enriched, 1.1 nTPM)
- ARL4D (ARF like GTPase 4D): (group enriched, 32.4 nTPM)
- INKA1: (group enriched, 66.1 nTPM)
- HIP1R: (immune cell enhanced, 9.3 nTPM)
- SGCA: (group enriched, 2.9 nTPM)
- CABYR: (group enriched, 4.8 nTPM)
- IGHV3OR16-10: (immune cell enhanced, 1.7 nTPM)
- HTR3A: (group enriched, 3.9 nTPM)
- NEIL1: (group enriched, 4.9 nTPM)
- FXYD1: (immune cell enhanced, 11.1 nTPM)
- GALNTL6: (immune cell enhanced, 1.6 nTPM)
- IGHV3-30: (group enriched, 164.7 nTPM)
- GATM: (group enriched, 11.1 nTPM)
- IGLC2: (group enriched, 11410.9 nTPM)
- C8orf89: (group enriched, 2.7 nTPM)
- FAM111B: (immune cell enhanced, 3.3 nTPM)
- CENPV: (immune cell enhanced, 1.5 nTPM)
- TXNDC5: (group enriched, 13.0 nTPM)
- KLK1: (group enriched, 9.5 nTPM)
- HHEX: (group enriched, 59.5 nTPM)
- IGHV3OR16-13: (immune cell enriched, 18.2 nTPM)
- IGHV3-66 (immunoglobulin heavy variable 3-66): (immune cell enriched, 39.3 nTPM)
- HLA-DQB1: (group enriched, 161.5 nTPM)
- ZNF860: (group enriched, 7.0 nTPM)
- PIK3AP1: (group enriched, 48.4 nTPM)
- TLR10: (group enriched, 39.1 nTPM)
- ABCB4: (group enriched, 4.4 nTPM)
- IGLV7-46: (group enriched, 184.5 nTPM)
- RRAS2 (RAS related 2): (immune cell enhanced, 11.8 nTPM)
- ADAM19: (group enriched, 51.0 nTPM)
- IGLV8-61: (group enriched, 259.2 nTPM)
- CD180: (immune cell enhanced, 77.2 nTPM)
- WDFY4 (WDFY family member 4): (group enriched, 14.2 nTPM)
- PVRIG: (group enriched, 174.9 nTPM)
- IGHV2-5: (group enriched, 67.0 nTPM)
- IGLV2-11: (group enriched, 1408.5 nTPM)
- IGLV1-36: (group enriched, 61.2 nTPM)
- RASSF6: (immune cell enriched, 2.7 nTPM)
- MT1F: (group enriched, 25.8 nTPM)
- MAJIN: (immune cell enhanced, 1.3 nTPM)
- CD72: (group enriched, 233.6 nTPM)
- D2HGDH: (immune cell enhanced, 2.5 nTPM)
- AKAP19: (group enriched, 2.7 nTPM)
- IGHV3-33: (group enriched, 380.3 nTPM)
- C12orf42: (immune cell enhanced, 5.2 nTPM)
- IGKV1D-33: (immune cell enhanced, 2.7 nTPM)
- VPREB3: (group enriched, 756.8 nTPM)
- VPREB1: (group enriched, 5.7 nTPM)
- IGHV3-64D: (group enriched, 43.4 nTPM)
- BCAR3: (immune cell enhanced, 1.8 nTPM)
- TXLNB: (immune cell enhanced, 1.9 nTPM)
- TSPAN3: (group enriched, 482.8 nTPM)
- IGHV3OR16-12: (immune cell enriched, 4.6 nTPM)
- IGLV10-54: (group enriched, 59.2 nTPM)
- IGHV3-73: (group enriched, 70.1 nTPM)
- IGKV1-12: (group enriched, 261.0 nTPM)
- ZNF821 (zinc finger protein 821): (group enriched, 9.5 nTPM)
- UGT2B17: (group enriched, 4.0 nTPM)
- IGHV3-48: (group enriched, 187.8 nTPM)
- GRAMD1C: (group enriched, 2.7 nTPM)
- BCL7A: (group enriched, 1.0 nTPM)
- STEAP1B: (group enriched, 8.4 nTPM)
- IGKV2-24: (immune cell enriched, 48.3 nTPM)
- NPIPA9: (immune cell enhanced, 1.4 nTPM)
- CLCN4: (group enriched, 1.0 nTPM)
- KMO: (group enriched, 36.2 nTPM)
- IGHV3OR16-8: (immune cell enriched, 7.5 nTPM)
- IGHV3-43: (group enriched, 29.5 nTPM)
- CLEC20A: (group enriched, 3.2 nTPM)
- IGKV2D-29: (group enriched, 356.8 nTPM)
- WDR90: (immune cell enhanced, 1.2 nTPM)
- IGLJ6: (group enriched, 31.7 nTPM)
- PLPP5: (group enriched, 212.7 nTPM)
- IGKV2-40: (group enriched, 3.2 nTPM)
- CD1A: (group enriched, 10.2 nTPM)
- MDK: (immune cell enhanced, 1.8 nTPM)
- IGHV3-72: (immune cell enriched, 48.4 nTPM)
- DOK7: (group enriched, 3.4 nTPM)
- ENO2: (group enriched, 6.8 nTPM)
- IGLJ3: (group enriched, 1232.2 nTPM)
- IGHV2-26 (immunoglobulin heavy variable 2-26): (immune cell enriched, 14.1 nTPM)
- IGKV1D-8: (group enriched, 32.9 nTPM)
- ELL3 (elongation factor for RNA polymerase II 3): (group enriched, 11.2 nTPM)
- SYK: (group enriched, 74.7 nTPM)
- IGLC1: (group enriched, 5791.3 nTPM)
- ENSG00000142539: (immune cell enhanced, 1.0 nTPM)
- PAWR: (group enriched, 2.7 nTPM)
- ENSG00000285947: (group enriched, 14.1 nTPM)
- NAPSA: (group enriched, 2.8 nTPM)
- CLIC4: (immune cell enhanced, 13.5 nTPM)
- IGHV1-69 (immunoglobulin heavy variable 1-69): (immune cell enhanced, 1.5 nTPM)
- FCRL1: (group enriched, 39.4 nTPM)
- MACROD2: (group enriched, 8.7 nTPM)
- IGHG4: (group enriched, 123.0 nTPM)
- SIT1: (group enriched, 215.4 nTPM)
- IGKV1D-17: (group enriched, 7.7 nTPM)
- DYNC2I2 (dynein 2 intermediate chain 2): (group enriched, 35.9 nTPM)
- LCN8 (lipocalin 8): (group enriched, 4.1 nTPM)
- IGKV3-11: (group enriched, 1738.3 nTPM)
- SIGLEC6: (immune cell enhanced, 7.2 nTPM)
- IGKV4-1: (group enriched, 3048.7 nTPM)
- IGLV5-52: (group enriched, 11.7 nTPM)
- ORAI2: (group enriched, 10.2 nTPM)
- GPRC5D: (group enriched, 14.7 nTPM)
- IGHJ6: (group enriched, 323.3 nTPM)
- ZNF532: (immune cell enhanced, 3.8 nTPM)
- CAPG (capping actin protein, gelsolin like): (group enriched, 577.9 nTPM)
- PLAAT2: (group enriched, 17.4 nTPM)
- TNFRSF13C (TNF receptor superfamily member 13C): (group enriched, 22.3 nTPM)
- KREMEN2: (immune cell enhanced, 1.2 nTPM)
- CD81: (group enriched, 149.3 nTPM)
- PLPP3: (group enriched, 2.4 nTPM)
- BAIAP3: (immune cell enhanced, 1.6 nTPM)
- IGLV1-51 (immunoglobulin lambda variable 1-51): (group enriched, 277.1 nTPM)
- IGHV1-3: (group enriched, 52.9 nTPM)
- PARM1: (group enriched, 8.1 nTPM)
- GRAPL: (immune cell enhanced, 9.1 nTPM)
- POU2AF1: (group enriched, 33.6 nTPM)
- IGKV1OR2-108: (group enriched, 13.6 nTPM)
- SLC38A11: (group enriched, 1.6 nTPM)
- UTS2B: (group enriched, 2.9 nTPM)
- KYNU: (group enriched, 73.8 nTPM)
- AFF3: (group enriched, 31.0 nTPM)
- CDC20: (group enriched, 4.2 nTPM)
- IGKC: (group enriched, 39309.6 nTPM)
- IL5: (immune cell enriched, 1.4 nTPM)
- SP140: (immune cell enhanced, 97.8 nTPM)
- CYB5R2: (group enriched, 10.6 nTPM)
- CD1C (CD1c molecule): (group enriched, 84.5 nTPM)
- IGLV1-50: (group enriched, 11.0 nTPM)
- ARL14: (immune cell enriched, 1.8 nTPM)
- AC141272.1: (group enriched, 17.7 nTPM)
- TLE2: (immune cell enhanced, 1.7 nTPM)
- HRK: (group enriched, 3.7 nTPM)
- IGHA2: (group enriched, 280.4 nTPM)
- PYCR1: (immune cell enhanced, 4.3 nTPM)
- IGLL1: (group enriched, 12.0 nTPM)
- CD86 (CD86 molecule): (group enriched, 41.1 nTPM)
- NOTCH2NLA: (group enriched, 76.3 nTPM)
- STK33: (group enriched, 3.4 nTPM)
- RIPOR1: (group enriched, 15.9 nTPM)
- PPIL6: (immune cell enhanced, 1.5 nTPM)
- TMEM121: (immune cell enhanced, 2.1 nTPM)
- LBH: (group enriched, 92.3 nTPM)
- IGHV3-49: (group enriched, 59.6 nTPM)
- ILDR1: (immune cell enhanced, 1.7 nTPM)
- IGLV2-23: (group enriched, 2082.0 nTPM)
- OSBPL10: (group enriched, 11.5 nTPM)
- BLK: (group enriched, 167.9 nTPM)
- GUCY2C: (immune cell enhanced, 1.5 nTPM)
- BLNK: (group enriched, 111.3 nTPM)
- IGLV1-44: (group enriched, 975.4 nTPM)
- IGLV7-43: (group enriched, 132.7 nTPM)
- WASF1: (group enriched, 3.3 nTPM)
- IGHV4-39: (immune cell enhanced, 1.6 nTPM)
- IGKV1D-43: (group enriched, 13.3 nTPM)
- IGKV1-5: (group enriched, 862.6 nTPM)
- TRBJ2-3: (group enriched, 1213.3 nTPM)
- IGHV1-18: (immune cell enriched, 73.4 nTPM)
- IGKV3D-20: (group enriched, 198.1 nTPM)
- CCR9: (group enriched, 24.3 nTPM)
- JUP: (group enriched, 13.5 nTPM)
- EAF2: (immune cell enhanced, 104.8 nTPM)
- IGLV4-69: (group enriched, 333.0 nTPM)
- IGLV4-3 (immunoglobulin lambda variable 4-3): (group enriched, 11.8 nTPM)
- IGKV1-39: (group enriched, 1074.8 nTPM)
- CEP295NL (CEP295 N-terminal like): (group enriched, 5.5 nTPM)
- IGHV3-7: (group enriched, 136.5 nTPM)
- COL19A1: (group enriched, 14.6 nTPM)
- IGLV3-22: (group enriched, 6.6 nTPM)
- IGKV3D-7: (group enriched, 2.9 nTPM)
- JADE3 (jade family PHD finger 3): (immune cell enhanced, 1.8 nTPM)
- CD79B: (group enriched, 1119.4 nTPM)
- ZBTB32: (immune cell enhanced, 10.5 nTPM)
- BEND5: (group enriched, 6.5 nTPM)
- RASGEF1B (RasGEF domain family member 1B): (group enriched, 9.7 nTPM)
- SYT17: (group enriched, 7.8 nTPM)
- IGKJ2 (immunoglobulin kappa joining 2): (group enriched, 22116.4 nTPM)
- IGHV7-81: (group enriched, 5.5 nTPM)
- DIPK1B: (group enriched, 1.0 nTPM)
- SDR16C5 (short chain dehydrogenase/reductase family 16C member 5): (group enriched, 4.7 nTPM)
- ACSM1: (immune cell enhanced, 1.7 nTPM)
- IL7: (immune cell enhanced, 9.8 nTPM)
- CEP70: (group enriched, 1.7 nTPM)
- IGLV2-8: (group enriched, 1445.0 nTPM)
- USP6NL (USP6 N-terminal like): (group enriched, 4.8 nTPM)
- GNG3: (group enriched, 17.0 nTPM)
- AIM2: (group enriched, 146.1 nTPM)
- E2F5: (group enriched, 13.5 nTPM)
- AK8: (group enriched, 6.2 nTPM)
- PPP1R14A: (group enriched, 300.8 nTPM)
- IGLV3-19: (group enriched, 621.3 nTPM)
- SEL1L3 (SEL1L family member 3): (group enriched, 42.1 nTPM)
- IGKV1-9: (group enriched, 301.9 nTPM)
- LARGE2 (LARGE xylosyl- and glucuronyltransferase 2): (immune cell enhanced, 1.4 nTPM)
- BANK1: (group enriched, 311.4 nTPM)
- PKIG: (group enriched, 371.9 nTPM)
- PCDHGA12: (immune cell enriched, 1.2 nTPM)
- TCL1A: (group enriched, 879.8 nTPM)
- IGKV3-20: (group enriched, 1609.9 nTPM)
- IGKV3-15: (group enriched, 2253.6 nTPM)
- RLN2: (group enriched, 1.9 nTPM)
- ENSG00000259171: (group enriched, 3.6 nTPM)
- MARCHF1: (group enriched, 42.4 nTPM)
- SCIMP: (group enriched, 146.0 nTPM)
- PLEKHG1: (group enriched, 22.9 nTPM)
- COCH: (group enriched, 38.4 nTPM)
- IGLL5: (group enriched, 517.6 nTPM)
- IGKV1-17: (group enriched, 106.2 nTPM)
- DLL3: (immune cell enhanced, 2.6 nTPM)
- MEIG1: (immune cell enhanced, 1.4 nTPM)
- IGHD3-9: (group enriched, 9.3 nTPM)
- CD24 (CD24 molecule): (group enriched, 61.3 nTPM)
- PXDC1: (immune cell enhanced, 1.2 nTPM)
- TMEM156: (immune cell enhanced, 75.0 nTPM)
- PCDH9: (group enriched, 5.3 nTPM)
- CRACR2B: (group enriched, 3.9 nTPM)
- IGHV2-70: (group enriched, 24.7 nTPM)
- HLA-DMA: (group enriched, 6.4 nTPM)
- CD74: (group enriched, 27121.2 nTPM)
- AMZ1: (immune cell enhanced, 1.3 nTPM)
- CCDC24: (group enriched, 3.5 nTPM)
- SEMA4B: (group enriched, 17.0 nTPM)
- SCN3A: (group enriched, 13.3 nTPM)
- KRTCAP3: (group enriched, 4.5 nTPM)
- IGHJ4: (group enriched, 5988.8 nTPM)
- IGKV1D-12: (group enriched, 13.0 nTPM)
- IGHV3OR16-9: (group enriched, 19.5 nTPM)
- IGKV6D-21: (group enriched, 14.2 nTPM)
- IGLV5-45: (group enriched, 1.2 nTPM)
- GYPE: (immune cell enhanced, 1.2 nTPM)
- IGKJ1: (group enriched, 38195.4 nTPM)
- SERHL2: (group enriched, 3.7 nTPM)
- IGKV5-2: (group enriched, 21.5 nTPM)
- IGLV3-12: (group enriched, 9.2 nTPM)
- BHLHE41: (immune cell enhanced, 2.0 nTPM)
- IGHV3-35 (immunoglobulin heavy variable 3-35 (non-functional)): (immune cell enriched, 3.7 nTPM)
- VAV2: (immune cell enhanced, 3.3 nTPM)
- HSPA12A: (group enriched, 1.4 nTPM)
- TMT1A: (group enriched, 31.8 nTPM)
- LCN10: (group enriched, 6.5 nTPM)
- SLC25A42: (group enriched, 3.3 nTPM)
- LOC102723407: (group enriched, 404.4 nTPM)
- DNAJC5B: (immune cell enhanced, 5.8 nTPM)
- IGHV3-38: (group enriched, 3.4 nTPM)
- IGKV1-16: (group enriched, 165.4 nTPM)
- SLC16A4: (immune cell enriched, 1.5 nTPM)
- MARCHF3: (immune cell enhanced, 10.6 nTPM)
- RASGRP3: (group enriched, 12.3 nTPM)
- ID3 (inhibitor of DNA binding 3): (immune cell enhanced, 320.1 nTPM)
- CHL1: (group enriched, 2.8 nTPM)
- FAM3C: (group enriched, 22.6 nTPM)
- GPM6A (glycoprotein M6A): (group enriched, 34.9 nTPM)
- GNG7: (group enriched, 57.5 nTPM)
- SOX5: (group enriched, 1.4 nTPM)
- DEGS2: (group enriched, 10.9 nTPM)
- IGLJ2: (group enriched, 882.3 nTPM)
- IGLJ7: (group enriched, 314.3 nTPM)
- FCRL5: (group enriched, 13.0 nTPM)
- CNR2: (group enriched, 29.6 nTPM)
- CNFN: (group enriched, 61.4 nTPM)
- IGLV6-57: (group enriched, 355.6 nTPM)
- IRF4: (group enriched, 10.6 nTPM)
- CXCR5: (group enriched, 67.9 nTPM)
- TRAJ48: (group enriched, 37.8 nTPM)
- IGLV3-1: (group enriched, 783.5 nTPM)
- IGHA1: (group enriched, 2579.2 nTPM)
- CD40: (immune cell enhanced, 108.3 nTPM)
- ACP5: (immune cell enhanced, 172.5 nTPM)
- KCNN3: (immune cell enhanced, 2.6 nTPM)
- SSPN: (group enriched, 57.7 nTPM)
- FBXO10: (group enriched, 2.1 nTPM)
- TRBJ2-2P: (group enriched, 1305.9 nTPM)
- IGHV1OR21-1: (group enriched, 2.0 nTPM)
- SNX22: (group enriched, 3.3 nTPM)
- BCAS4: (immune cell enhanced, 109.4 nTPM)
- IGHV4-30-2: (group enriched, 43.7 nTPM)
- IGHG1: (immune cell enriched, 768.6 nTPM)
- KHDRBS2: (group enriched, 5.9 nTPM)
- BCL11A: (group enriched, 313.9 nTPM)
- ADAMTS6: (immune cell enhanced, 2.1 nTPM)
- IGKV2D-28: (group enriched, 2988.8 nTPM)
- SLC15A3 (solute carrier family 15 member 3): (group enriched, 4.9 nTPM)
- IGHV1-69-2 (immunoglobulin heavy variable 1-69-2): (group enriched, 6.7 nTPM)
- IGKV1D-37: (group enriched, 13.7 nTPM)
- QRSL1: (group enriched, 86.6 nTPM)
- IGLV4-60: (group enriched, 79.7 nTPM)
- IGKV2D-40: (group enriched, 123.2 nTPM)
- IGHV2-70D: (group enriched, 9.7 nTPM)
- N4BP3: (group enriched, 1.7 nTPM)
- FNDC11: (group enriched, 1.5 nTPM)
- CD79A: (group enriched, 1278.3 nTPM)
- BIRC3: (immune cell enhanced, 210.0 nTPM)
- IGHM: (group enriched, 4293.6 nTPM)
- STAP1: (immune cell enhanced, 88.5 nTPM)
- ADD2: (immune cell enhanced, 2.3 nTPM)
- TBC1D9: (immune cell enhanced, 5.9 nTPM)
- IGLC3: (group enriched, 7287.2 nTPM)
- CCR6: (group enriched, 64.1 nTPM)
- IGLV3-9: (group enriched, 64.9 nTPM)
- CDK14: (group enriched, 8.5 nTPM)
- CAV1: (group enriched, 5.1 nTPM)
- IGLV3-16: (group enriched, 107.8 nTPM)
- COL4A3: (immune cell enhanced, 1.0 nTPM)
- PLA2G2D (phospholipase A2 group IID): (group enriched, 3.7 nTPM)
- IGLV3-25: (group enriched, 547.5 nTPM)
- AC233755.2: (group enriched, 27.5 nTPM)
- IGHJ1: (group enriched, 277.0 nTPM)
- CTSH: (group enriched, 83.8 nTPM)
- IGLJ5: (group enriched, 15.3 nTPM)
- IGKV1D-39: (group enriched, 473.3 nTPM)
- MOXD1: (group enriched, 3.1 nTPM)
- IGKV1-6: (group enriched, 124.1 nTPM)
- RMI2: (immune cell enhanced, 4.2 nTPM)
- IGKV1-37: (group enriched, 21.3 nTPM)
- FAM177B: (group enriched, 40.0 nTPM)
- CLEC17A: (group enriched, 21.5 nTPM)

Gene class: Elevated expression in memory B-cell (blood cell)
